Lateral femoral bowing
Homo sapiens, Human Phenotype Ontology gene annotations

A lateral bending or abnormal curvature of the femur.

Identifier: HP:0005090
Parent terms: is a Femoral bowing

Genes with this phenotype in their diseases (2):
- FLNA (filamin A): otopalatodigital syndrome type 1 (OMIM:311300)
- TNFRSF11B (TNF receptor superfamily member 11b): juvenile Paget disease (OMIM:239000, 1/1)
